Organism: Homo sapiens
Source: MSigDB 2026.2.Hs, GO biological process

Members (20):
- IRF7 (interferon regulatory factor 7)
- PIK3CD (phosphatidylinositol-4,5-bisphosphate 3-kinase catalytic subunit delta)
- FASLG (Fas ligand)
- IL6 (interleukin 6)
- ANXA1 (annexin A1)
- SIRT1 (sirtuin 1)
- MEF2C (myocyte enhancer factor 2C)
- PLEKHO2 (pleckstrin homology domain containing O2)
- GHSR (growth hormone secretagogue receptor)
- CCL5 (C-C motif chemokine ligand 5)
- CCR5 (C-C motif chemokine receptor 5)
- NOD2 (nucleotide binding oligomerization domain containing 2)
- IRF3 (interferon regulatory factor 3)
- PIK3CB (phosphatidylinositol-4,5-bisphosphate 3-kinase catalytic subunit beta)
- CDKN2A (cyclin dependent kinase inhibitor 2A)
- CTSL (cathepsin L)
- HCAR2 (hydroxycarboxylic acid receptor 2)
- MIRLET7B (microRNA let-7b)
- FCAR (Fc alpha receptor)
- SELENOS (selenoprotein S)

Set: GOBP_INFLAMMATORY_CELL_APOPTOTIC_PROCESS
inflammatory cell apoptotic process
Exact source: GO:0006925
